Organism: Homo sapiens
Source: Harmonizome dataset GO Biological Process Annotations 2023
Set type: biological process
Association: gene-biological process associations from curated gene annotations
Measurement: association by literature curation

Genes (25):
ACSM2A ANGPTL3 ANGPTL4 ANGPTL8 APOA1 APOA4 APOA5 APOC2 APOC3 APOC4 APOE CETP GCKR GPIHBP1 HNF4A IL18 LCP1 LIPC MLXIPL MTLN NR1H3 PLA2G12B PNPLA8 RORA SCARB1

Gene set: acylglycerol homeostasis
Any process involved in the maintenance of an internal steady state of acylglycerol within an organism or cell. (Gene Ontology, GO_0055090)
Link: http://amigo.geneontology.org/amigo/term/GO_0055090
